Organism: Mus musculus
Source: miEAA, GO Annotations indirect mature

microRNAs (2):
- mmu-miR-340-5p
- mmu-miR-466l-3p

microRNA set: protein prenylation (GO:0018342)
